# Akti 1/2

Organism: Homo sapiens
Source: DSigDB
Evidence: kinase inhibitor profiling, MRC panel

Targets (7):
- NEK7 (NIMA related kinase 7): 15.0% of control activity at 100.00uM
- CAMK1 (calcium/calmodulin dependent protein kinase I): 3.0% of control activity at 10.00uM; 8.0% of control activity at 100.00uM
- MYLK (myosin light chain kinase): 11.0% of control activity at 10.00uM; -1.0% of control activity at 100.00uM
- MAPKAPK2 (MAPK activated protein kinase 2): 12.0% of control activity at 100.00uM
- SGK1 (serum/glucocorticoid regulated kinase 1): 14.0% of control activity at 100.00uM
- AKT1 (AKT serine/threonine kinase 1): 6.0% of control activity at 100.00uM
- MAP2K1 (mitogen-activated protein kinase kinase 1): 14.0% of control activity at 100.00uM
